Gene set: 18698033-tableS1-ERBB2
Species: Homo sapiens
Database: Harmonizome dataset GeneSigDB Published Gene Signatures
Study: PMID:18698033
Link: http://genesigdb.org/genesigdb/signaturedetail.jsp?signatureId=18698033-tableS1-ERBB2
Set type: PubMedID
Association: gene-PubMedID associations by PubMedID of publication reporting gene signature
Measurement: association by data aggregation

Genes (28):
ABCA12, ANO10, ATP2C2, CASC3, CDK18, CEACAM5, CLCA2, CREG1, CUEDC1, CYP2J2, ERBB2, FJX1, GSDMB, HGD, HOXC11, ITGA3, KCTD9, LASP1, NR1D1, ORMDL2, PGAP3, PHB1, PNMT, PSMD3, RAP1GAP,
SNX7, SPATA20, WIPF2
